regulation of synaptic transmission, glutamatergic (GO:0051966)
Rattus norvegicus, miEAA, GO Annotations indirect mature

microRNAs (2):
rno-miR-181a-5p rno-miR-34a-5p
